# positive regulation of transcription elongation by RNA polymerase II

Organism: Aspergillus nidulans FGSC A4
Source: Gene Ontology annotations
Aspect: biological process
Evidence codes: IBA biological aspect of ancestor; IEA electronic annotation

Any process that activates or increases the frequency, rate or extent of transcription elongation, the extension of an RNA molecule after transcription initiation and promoter clearance by the addition of ribonucleotides, catalyzed by RNA polymerase II.

Genes annotated directly (2):
- ANIA_05894 (CDC73 C-terminal domain-containing protein): involved in, IBA
- ANIA_08190 (protein stk47): involved in, IBA

Genes annotated directly: involved in, IEA (11):
spt4, gcnE, ccr4, ANIA_06988, nap1, ANIA_04861, rpt4, kin28, spt6, esa1, asf1

Identifier: GO:0032968
Synonyms: positive regulation of RNA elongation from RNA polymerase II promoter; positive regulation of transcription elongation from RNA polymerase II promoter
Parent terms: is a positive regulation of DNA-templated transcription, elongation; is a regulation of transcription elongation by RNA polymerase II; is a positive regulation of transcription by RNA polymerase II
Regulates: positively regulates transcription elongation by RNA polymerase II
